# mitochondrial complex V (ATP synthase) deficiency nuclear type 4

Organism: Homo sapiens
Source: Alliance of Genome Resources disease annotations
Evidence codes: IEA electronic annotation

A mitochondrial complex V (ATP synthase) deficiency that has material basis in mutation in the ATP5F1A gene on chromosome 18q21.1.

Associated genes (1):
- ATP5F1A (ATP synthase F1 subunit alpha): implicated via orthology, IEA based on atp5f1a (Dre)

Identifier: DOID:0060333
Synonyms: MC5DN4; mitochondrial complex V (ATP synthase) deficiency, ATP5A1 type; mitochondrial complex V (ATP synthase) deficiency, encephalopathic, ATP5A1 type
Parent terms: is a mitochondrial complex V (ATP synthase) deficiency
Child terms with annotated genes: mitochondrial complex V (ATP synthase) deficiency nuclear type 4A (1); mitochondrial complex V (ATP synthase) deficiency nuclear type 4B (1)
